GO term: maintenance of meristem identity
Species: Arabidopsis thaliana
Database: Gene Ontology annotations
Description: The process in which an organism retains a population of meristem cells, preventing the commitment of all stem cell progeny to a differentiated cell fate.
Identifier: GO:0010074
Synonyms: maintenance of meristem cell identity; meristem cell maintenance
Parent terms: is a stem cell population maintenance; part of meristem maintenance
Child terms with annotated genes: maintenance of floral meristem identity (6); maintenance of inflorescence meristem identity (9); maintenance of root meristem identity (47); maintenance of shoot apical meristem identity (24)
Aspect: biological process
Evidence codes: IBA biological aspect of ancestor; IEA electronic annotation; IGI genetic interaction; IMP mutant phenotype

Genes annotated directly (12):
- AT3G24240 (Leucine-rich repeat receptor-like protein kinase family protein): involved in, IMP PMID:27229311
- AT5G56040 (Leucine-rich receptor-like protein kinase family protein): involved in, IMP PMID:27229311; IEA
- POL (Protein phosphatase 2C family protein): acts upstream of or within, IGI with PLL1 PMID:17079273 | involved in, IEA
- AT1G34110 (Leucine-rich receptor-like protein kinase family protein): involved in, IMP PMID:27229311; IEA
- PLL3 (pol-like 3): involved in, IEA
- AT5G48940 (Leucine-rich repeat transmembrane protein kinase family protein): involved in, IMP PMID:27229311
- AT4G26540 (Leucine-rich repeat receptor-like protein kinase family protein): involved in, IMP PMID:27229311
- LFY (floral meristem identity control protein LEAFY (LFY)): involved in, IEA
- SBT5.4 (Subtilase family protein): involved in, IGI with SBT5.4 PMID:19588163; IBA
- PLL1 (poltergeist like 1): acts upstream of or within, IGI with POL PMID:17079273 | involved in, IEA
- MEE22 (maternal effect embryo arrest 22): acts upstream of or within, IMP PMID:18980659
- CLV3 (CLAVATA3): acts upstream of or within, IMP PMID:23321419 | involved in, IBA

Further genes annotated to more specific terms (68):
AGL14 AGL20 AGL24 AGL8 AIL5 AIL6 AIL7 ALDH5F1 ANT AT2G12646 AT3G01300 AT3G28690 AT5G15080 ATCHR12 BAM3 BARD1 BLH8 BRX CAK1AT CCS52A2 CHR23 CLE10 CLE11 CLE13 CLE14
CLE16 CLE17 CLE18 CLE20 CLE21 CLE22 CLE25 CLE26 CLE40 CLE41 CLE44 CLE45 CLE8 CLE9 CLV2 CRN DCL4 KOB1 LHW LSH3 NSN1 OBE1 OBE2 RAPTOR1 RAPTOR2
RGF1 RID2 RING1A RING1B RPL RPT2a RPT2b RR1 RR10 RR12 SEP4 SHA1 TAA1 TAR2 UBP12 UBP13 WOX5 WOX7
